# hsa-miR-1914-3p

Organism: Homo sapiens
Source: ENCORI (starBase), predicted sites supported by Argonaute CLIP-seq

Targets (1336):
AASDHPPT, ABAT, ABCB8, ABCC2, ABHD12, ABHD2, ABL1, ABLIM1, AC007192.1, AC010422.8, AC011462.1, AC012184.2, AC022384.1, AC022400.5, AC037459.1, AC068946.2, AC087289.3, AC093512.2, AC093525.2, AC132217.2, AC139530.2, AC244197.3, ACACA, ACER3, ACP1,
ACTMAP, ACTN4, ACVR1B, ACVR2B, ADAM19, ADAMTS4, ADAMTS9, ADAMTSL1, ADAR, ADCY9, ADD1, ADGRG6, ADGRL1, ADIPOR1, ADISSP, ADM2, ADRA2A, AFAP1, AFDN, AFF1, AFF4, AGFG2, AGO2, AHDC1, AIF1L,
AK2, AKAP1, AKAP11, AKT1, AKT2, AL031708.1, AL358472.7, ALDH1A2, ALDH5A1, ALDOA, ALDOC, ALKBH5, ALPK3, AMER1, AMOTL2, ANGEL1, ANKRD11, ANKRD40, ANKRD52, ANO6, ANO7, ANP32A, ANPEP, ANXA11, AP000295.1,
AP001931.2, AP2A1, AP2B1, AP2S1, AP5M1, APLP2, APPBP2, AQP1, ARB2A, ARF1, ARF3, ARFGEF1, ARHGAP17, ARHGAP31, ARHGAP35, ARHGDIA, ARHGEF11, ARHGEF18, ARHGEF7, ARID1A, ARID5B, ARIH1, ARL8A, ARPC5, ARRDC3,
ARRDC4, ASIC1, ASPNAT, ATF7, ATG16L1, ATG4D, ATG9A, ATN1, ATOSB, ATP11A, ATP13A2, ATP1A3, ATP2B1, ATP2B2, ATP5F1B, ATP5MJ, ATP6V0C, ATP6V0D1, ATP6V1C1, ATP8B2, ATP9A, ATPAF1, ATXN1L, ATXN2L, ATXN7L1,
ATXN7L3, AURKB, B3GAT3, B4GALT5, BACE2, BAG3, BAHCC1, BAP1, BARD1, BAX, BCAM, BCKDHA, BCL2L1, BCL2L11, BCL2L2-PABPN1, BCL3, BCL7A, BCL9L, BEND3, BET1L, BLCAP, BLOC1S3, BLTP2, BLTP3A, BMF,
BMPR2, BNC2, BOD1L1, BPNT2, BRD3, BRI3BP, BRPF3, BRWD1, BSDC1, BSG, C19orf47, C1orf198, C1QTNF6, C22orf39, C2orf68, C3orf38, C5orf24, C6orf89, CABLES1, CACNG4, CACUL1, CALCOCO1, CALM1, CALM3, CALML4,
CALR, CAMK2N1, CAMK2N2, CAMTA2, CAND2, CANT1, CAP2, CAPN1, CAPN15, CAPNS1, CARM1, CASP2, CASZ1, CAVIN1, CBFA2T3, CBX2, CBX4, CBX5, CBX6, CBX8, CC2D1A, CCDC106, CCDC6, CCDC71L, CCL22,
CCL5, CCND2, CCNYL1, CD276, CD44, CD53, CDC42, CDC42EP4, CDC42SE1, CDC50B, CDCA5, CDCA7, CDH5, CDK11A, CDK16, CDK19, CDKN1A, CDKN1B, CDV3, CELF2, CELSR2, CELSR3, CENPB, CENPO, CEP170B,
CERS6, CFL1, CGN, CGNL1, CHAF1B, CHCHD10, CHCHD7, CHD8, CHKA, CHM, CHMP1B, CHMP7, CHRAC1, CHST1, CHSY1, CHTOP, CIC, CIT, CLCC1, CLCN4, CLCN6, CLIC4, CLIP1, CLMP, CLOCK,
CLPTM1, CLSTN1, CLSTN3, CLTB, CLTC, CNBP, CNOT6L, CNOT9, CNPPD1, CNPY3, CNTFR, CNTNAP1, COG1, COL27A1, COL4A2, COL4A6, COL5A3, COL6A1, COPE, COPS7B, COQ9, CORO2B, CPLX1, CPLX2, CPSF4,
CPT1A, CRAMP1, CREB3L2, CREB5, CRIPT, CRISPLD2, CRK, CRTC2, CS, CSF1, CSK, CSNK1G2, CSNK2A1, CTDSP1, CTDSP2, CTIF, CTNNA1, CTNND1, CTSD, CTSF, CTXN1, CYB5R3, CYRIA, DAB2IP, DACT3,
DAG1, DAZAP2, DBN1, DBNL, DCAF12, DCAF7, DCAKD, DCBLD2, DCK, DCTN2, DDA1, DDIT4, DDX17, DDX19A, DDX46, DENND1A, DES, DGAT1, DGKQ, DHCR24, DHTKD1, DIAPH1, DIDO1, DKC1, DLG3,
DLG4, DLGAP4, DMTN, DMWD, DNAJB5, DNAJC11, DNAJC5, DNASE1L1, DOCK1, DOCK5, DPH1, DPM2, DSTYK, DUS2, DUSP5, DVL3, DYNLL2, DYRK1B, E2F2, ECE1, EFEMP1, EFHD1, EFNA3, EFNB2, EHD1,
EHD3, EIF3F, EIF4EBP1, EIF4EBP2, EIF4G2, EIF5A, ELF3, ELOVL1, ELOVL6, EMC10, EMP2, ENO1, ENTPD2, ENTREP3, EP300, EPB41L1, EPDR1, EPHB4, EPHX1, ERC1, ERF, ERMP1, ERRFI1, ERV3-1, ETNK1,
ETS1, ETV5, EVI5L, EXOC5, FABP3, FADS3, FAIM2, FAM110B, FAM114A2, FAM117A, FAM120C, FAM167A, FAM168A, FAM20C, FAM219A, FAM222B, FAM234B, FASTK, FBLN2, FBRSL1, FBXL16, FBXL19, FBXL3, FBXO27, FBXO34,
FBXO42, FBXW7, FEM1A, FERRY3, FGFR3, FHIP2A, FHIP2B, FITM2, FKBP10, FKBP4, FKBP5, FLNB, FLT1, FMNL1, FMNL2, FMNL3, FNBP1, FNIP2, FOXA1, FOXC1, FOXK1, FOXN3, FOXO1, FOXO3, FOXP1,
FOXP4, FOXRED2, FRMD4A, FSCN1, FUBP3, FURIN, FYN, FZD5, G6PD, GAB1, GABRA3, GALNT13, GALNT16, GALNT2, GAPVD1, GATA2, GATA4, GCLC, GEMIN7, GGA2, GHDC, GIGYF1, GIPC1, GIT1, GLRX5,
GLUL, GLYR1, GNA12, GNAI2, GNB1, GNB2, GNG12, GOLGB1, GOLPH3L, GON4L, GOSR1, GPRC5A, GPS1, GPX3, GRAMD2B, GRHL2, GRINA, GRK2, GRWD1, GSE1, GSK3A, GTF3C1, GTPBP1, H2AX, H6PD,
HAUS3, HCFC1, HCN3, HDAC1, HEG1, HEXIM1, HGSNAT, HIC2, HIP1, HIPK1, HIPK2, HK1, HLA-DQA1, HM13, HMG20A, HMGA1, HNRNPA0, HNRNPA2B1, HNRNPU, HNRNPUL1, HOOK3, HOXB8, HOXC4, HPCA, HPCAL1,
HSPB6, HSPB7, HSPG2, HTT, HYOU1, IDH2, IDS, IER2, IER5, IFNAR2, IFT27, IGBP1, IGDCC3, IGF1R, IGF2, IGF2BP1, IGF2BP2, IHH, IKZF4, IKZF5, IL24, IL2RB, IL7R, ILF2, ILRUN,
IMPDH1, INF2, INPPL1, INSR, INTS3, INTS6, IP6K1, IQGAP3, IRF1, IRF2BPL, IRS1, IST1, ITGA11, ITGA2, ITGA3, ITGA4, ITGB3, ITSN1, JAG2, JARID2, JDP2, JMY, JPH4, JUNB, JUP,
KAT6A, KAT7, KCMF1, KCNC1, KCNC3, KCNK5, KCNK7, KCTD12, KDM2A, KDM3B, KDM5B, KDM5C, KDM6B, KHSRP, KIAA0319L, KIAA0513, KIAA1217, KIAA1671, KIF13A, KIF18B, KIF1A, KIF1C, KLF16, KLHDC3, KLHDC4,
KLHL3, KLK4, KMT2A, KMT2B, KMT2D, KMT2E, KMT5A, KPNA1, KPNA6, KREMEN2, KRT8, KRT80, KXD1, LAD1, LAMC1, LAMTOR1, LARP1, LASP1, LCP1, LDB1, LDB3, LDLRAD3, LDOC1, LETM1, LETMD1,
LGALS3BP, LIMD2, LIMK1, LLGL1, LMBR1, LMNA, LMTK2, LMTK3, LONRF2, LRATD1, LRFN1, LRP1, LRP10, LRRC20, LSAMP, LTBP2, LTBR, LYPD3, LYSMD1, LZTS3, MACROH2A1, MAF1, MAFF, MAFG, MAFK,
MAP1B, MAP2K7, MAP3K2, MAP3K9, MAP4, MAPK3, MAPK4, MAPK8IP3, MAPKBP1, MAPRE2, MARCHF6, MARCKS, MARK2, MARK4, MAST3, MAX, MAZ, MBD6, MBP, MDM4, MECP2, MED15, MED16, MED28, MEF2A,
MEF2D, MESD, METAP1, MEX3A, MEX3D, MFGE8, MFN2, MFSD12, MGA, MGAT1, MGLL, MGRN1, MGST1, MIA3, MICALL1, MICU1, MIDEAS, MINK1, MKLN1, MKNK2, MKRN1, MLEC, MLF2, MLST8, MMP14,
MMP15, MMP2, MMS19, MN1, MNT, MON1B, MOV10, MPHOSPH9, MPP2, MPV17L2, MPZL2, MROH7-TTC4, MRPL38, MRRF, MSI1, MSL1, MSN, MTA1, MTA2, MTCH1, MTCL2, MTF1, MTHFR, MTMR3, MTR,
MTSS2, MTURN, MUL1, MXD1, MXRA7, MYADM, MYC, MYH10, MYH9, MYL9, MYO5A, NAA40, NAA60, NACC1, NACC2, NAF1, NAGK, NAT9, NAV2, NCDN, NCEH1, NCKAP5L, NCKIPSD, NCOA3, NCOA6,
NCOR1, NDST2, NECTIN1, NELFCD, NEU3, NF2, NFAT5, NFATC2IP, NFATC3, NFIB, NFIC, NFIX, NFKB2, NHERF2, NHSL3, NIBAN2, NID1, NISCH, NKTR, NLGN2, NLRP1, NLRX1, NMNAT2, NOL4L, NOL9,
NOP10, NOTCH2, NOVA2, NPTX1, NR2F2, NRARP, NRBP1, NRP1, NRP2, NRSN2, NSD1, NSD2, NSUN2, NUFIP2, NUP188, OAF, OAZ1, OAZ2, OGDH, ONECUT2, ONECUT3, OPA1, ORAI2, OSBP, OSBPL5,
OTUB1, OTUD5, OTULIN, OVCA2, P2RX5-TAX1BP3, P4HA2, P4HB, PA2G4, PABIR2, PABPN1, PACS1, PACSIN1, PAFAH1B1, PAICS, PAK2, PAK4, PALM, PANK2, PAQR8, PATL1, PBX3, PCDH8, PCIF1, PCM1, PCYOX1,
PDAP1, PDE4A, PDGFB, PDLIM2, PDLIM4, PDP2, PDPK1, PDPN, PDPR, PDXP, PEA15, PEAK1, PEDS1, PEDS1-UBE2V1, PEG10, PER1, PES1, PEX26, PFKFB3, PGAP2, PGAP3, PGAP6, PGRMC2, PHB2, PHC2,
PHF12, PHF19, PHF8, PHLDA1, PHLPP1, PHYHIP, PI4KB, PIAS4, PIK3R2, PIM1, PIP4P1, PIP5K1A, PITPNC1, PITPNM2, PKIA, PKMYT1, PKP4, PLAGL2, PLAU, PLBD2, PLCB2, PLCD3, PLEK, PLK1, PLK2,
PLPPR2, PLTP, PLXNA1, PLXND1, PMEPA1, PML, PNISR, PNKD, PNPLA2, PNPLA6, PODXL, POFUT1, POGK, POLE4, POLR2A, POLR2E, POLR2J, POLR2M, POM121, POMT2, PORCN, POU2AF1, POU2F1, POU2F2, POU3F2,
PPARD, PPIA, PPM1F, PPME1, PPP1CA, PPP1R12B, PPP1R12C, PPP2R1A, PPP2R5A, PPP4C, PPP5C, PPRC1, PRDX5, PREPL, PRICKLE1, PRICKLE2, PRKACA, PRKCSH, PRKD3, PRLR, PRMT2, PRMT6, PROSER3, PRPF3, PRR12,
PRR14L, PRXL2A, PSAP, PSD3, PSKH1, PSMD11, PSME3, PTGES2, PTGFRN, PTMS, PTOV1, PTP4A2, PTPA, PTPN1, PTPN23, PTPRE, PTPRS, PXN, PXYLP1, PYCR1, PYCR2, PYGB, QSOX2, R3HDM4, RAB11B,
RAB11FIP5, RAB14, RAB18, RAB35, RAB3A, RAB3B, RAB3D, RAB3GAP1, RAB5B, RAB5C, RAB6A, RAB7A, RABL6, RAC2, RAD18, RAD21, RAD51D, RAI1, RAPGEF1, RAPGEF2, RAPGEFL1, RARA, RARG, RASAL2, RASGRF1,
RASL11B, RBM12B, RBM15B, RBM47, RBPMS2, RC3H1, RCCD1, RCN3, REPIN1, RERE, RETREG3, REXO1, RFFL, RFX1, RHOB, RHOBTB2, RHOU, RIMKLB, RIMOC1, RIN2, RNASEK, RNF138, RNF157, RNF214, RNF216,
RNF24, RNF26, RNF38, RNF41, RNPS1, RO60, ROBO4, RPL10, RPL36, RPRD2, RPS6KA2, RPS6KA4, RTF1, RTL10, RTL8B, RTL8C, RTN3, RUNX1T1, RUNX3, S100PBP, S1PR1, SAMD4B, SAPCD2, SBNO1, SCAF11,
SCAMP2, SCAMP4, SCAMP5, SCARA3, SCD, SCN1B, SCRN1, SDF4, SEC14L1, SEC24A, SEH1L, SELENOI, SEMA4G, SEPTIN11, SEPTIN3, SEPTIN8, SEPTIN9, SERF2, SERPINA1, SERPINE1, SERPINE2, SET, SETD1B, SETD5, SETD7,
SEZ6L2, SF1, SF3B3, SFXN3, SGSH, SH2B1, SH3BGRL3, SH3BP4, SH3GLB2, SH3PXD2A, SHANK3, SHC1, SHTN1, SIK1, SIPA1L3, SIRPA, SKI, SLC16A1, SLC16A3, SLC16A6, SLC22A23, SLC23A2, SLC25A10, SLC25A11, SLC25A13,
SLC25A22, SLC25A37, SLC26A6, SLC2A4, SLC35A1, SLC35B4, SLC35D1, SLC35E2B, SLC35F6, SLC36A1, SLC38A12, SLC38A7, SLC39A1, SLC43A2, SLC44A2, SLC5A3, SLC6A11, SLC6A17, SLC6A6, SLC6A8, SLC7A1, SLC8A1, SLC9A1, SLX1A, SLX1B,
SMAD2, SMAD3, SMAD7, SMARCC1, SMARCC2, SMARCD1, SMC1A, SMYD5, SNCB, SNRNP70, SNTA1, SNX13, SNX19, SOBP, SOCS3, SORBS3, SORL1, SORT1, SOX11, SOX12, SOX4, SOX5, SOX9, SP2, SPATA2,
SPATA2L, SPECC1L, SPECC1L-ADORA2A, SPEN, SPIN1, SPNS1, SPRY4, SPRYD3, SPSB1, SPTAN1, SPTY2D1, SQSTM1, SREBF2, SRF, SRGAP2, SRL, SRM, SRP54, SRPRA, SRRM2, SSBP2, SSNA1, SSTR1, ST13, ST3GAL6,
ST8SIA3, STAT3, STAT5B, STIMATE, STK24, STK35, STK39, STK40, STRIP1, STRN4, STX1B, STXBP1, SUSD6, SUV39H1, SVIP, SWT1, SYDE1, SYMPK, SYNGAP1, SYNGR3, SYP, SYVN1, SZRD1, TACC1, TAF1C,
TAF5L, TAL1, TANC2, TAOK1, TAOK2, TARDBP, TATDN2, TAX1BP3, TBC1D10B, TBC1D13, TBC1D16, TBL1X, TCEA1, TCF4, TCF7L2, TEAD1, TEAD2, TERF2IP, TET3, TEX261, TGFBR2, TGOLN2, THAP6, THEM6, THRA,
THRAP3, THY1, TICAM1, TIMP2, TIMP3, TIPE1, TLE3, TM9SF4, TMBIM6, TMED5, TMED8, TMEM120B, TMEM132A, TMEM167B, TMEM184B, TMEM185A, TMEM203, TMEM43, TMEM59L, TMEM63A, TMEM68, TMEM94, TMPPE, TNFAIP3, TNFRSF10D,
TNFRSF1A, TNIP2, TNKS, TNPO2, TNPO3, TNRC18, TNS1, TOLLIP, TOMM40, TOP2A, TOR2A, TP53I11, TP53INP2, TPM3, TPP1, TRAF3, TRAF7, TRAK1, TRAM2, TRAPPC8, TRIB1, TRIM11, TRIM14, TRIM33, TRIM41,
TRIM65, TRIOBP, TRMT61A, TSC1, TSC22D1, TSPAN3, TSPAN9, TSPYL2, TTC28, TTC4, TTLL12, TTYH3, TUBB4A, TXNDC15, U2AF2, UAP1L1, UBA1, UBAC2, UBAP1, UBAP2L, UBE2E2, UBE2L3, UBE2M, UBE2N, UBE2O,
UBE2R2, UBE2V1, UBFD1, UBR7, UCHL1, UGCG, UGGT1, UHMK1, UMAD1, UNC13A, UNK, URM1, USB1, USP22, VAMP2, VAMP8, VANGL1, VAPB, VASH1, VASP, VEZF1, VGF, VGLL4, VLDLR, VPS13D,
VTI1B, WAS, WBP2, WDR26, WDR45B, WDR62, WDR83OS, WDTC1, WIPF2, WLS, WNK1, WNK4, WNT10B, WSB1, WWTR1, XIAP, YAP1, YLPM1, YME1L1, YPEL3, YWHAB, YWHAE, YY1AP1, Z83844.2, ZBED3,
ZBED5, ZBTB10, ZBTB39, ZBTB4, ZBTB46, ZBTB47, ZBTB7A, ZBTB7B, ZC3H7B, ZCCHC24, ZCCHC3, ZDHHC18, ZDHHC5, ZDHHC9, ZFHX3, ZFP36L1, ZFP36L2, ZFP91, ZMIZ1, ZMYM3, ZNF346, ZNF385A, ZNF395, ZNF445, ZNF460,
ZNF500, ZNF512B, ZNF592, ZNF609, ZNF710, ZNF746, ZNF787, ZNF865, ZNF93, ZNFX1, ZYX
